Organism: Xenopus tropicalis
Source: Gene Ontology annotations
Aspect: molecular function
Evidence codes: IBA biological aspect of ancestor; IEA electronic annotation

Genes annotated directly: enables, IEA; IBA (4):
pfkfb1 pfkfb2 pfkfb3 pfkfb4

GO term: 6-phosphofructo-2-kinase activity
Catalysis of the reaction: beta-D-fructose 6-phosphate + ATP = beta-D-fructose 2,6-bisphosphate + ADP + 2 H+.
Identifier: GO:0003873
Parent terms: is a phosphofructokinase activity
